Phenotype: Abnormal cerebral vein morphology
Species: Homo sapiens
Database: Human Phenotype Ontology gene annotations
Description: An anomaly of cerebral veins.
Identifier: HP:0012480
Synonyms: Abnormality of cerebral veins
Parent terms: is a Abnormal cerebral vascular morphology
Child terms with annotated genes: Vein of Galen aneurysmal malformation (6); Abnormal cerebral venous sinus morphology (2)

Genes with this phenotype in their diseases (2):
- ALX4 (ALX homeobox 4): Enlarged parietal foramina (ORPHA:60015, very rare)
- MSX2 (msh homeobox 2): Enlarged parietal foramina (ORPHA:60015, very rare)

Further genes annotated to more specific terms (8):
- GNAI3 (G protein subunit alpha i3)
- ZSWIM6 (zinc finger SWIM-type containing 6)
- EPHB4 (EPH receptor B4)
- CBS (cystathionine beta-synthase)
- PLCB4 (phospholipase C beta 4)
- KLHL20 (kelch like family member 20)
- AMOTL1 (angiomotin like 1)
- EDN1 (endothelin 1)
